# vesicle tethering complex

Organism: Dictyostelium discoideum
Source: Gene Ontology annotations
Aspect: cellular component
Evidence codes: IEA electronic annotation

Any protein complex that plays a role in vesicle tethering.

Genes annotated directly (2):
- vps11 (7-fold repeat in clathrin and VPS proteins repeat-containing protein): part of, IEA
- vps16 (hypothetical protein): part of, IEA

Further genes annotated to more specific terms (47):
cog1, cog2, cog3, cog4, cog5, cog6, cog7, DDB_G0269062, DDB_G0270040, DDB_G0270150, DDB_G0271388, DDB_G0273467, DDB_G0273579, DDB_G0274803, DDB_G0276239, DDB_G0277997, DDB_G0278643, DDB_G0281351, DDB_G0281693, DDB_G0282017, DDB_G0285901, DDB_G0287445, DDB_G0292682, DDB_G0293106, exoc1,
exoc2, exoc3, exoc4, exoc5, exoc6, exoc7, exoc8, trappc10-1, trappc10-2, trappc2, trappc2l, trappc3, trappc4, vps18, vps33, vps39, vps41, vps52A, vps52B, vps52C, vps54, vps8

Identifier: GO:0099023
Parent terms: is a protein-containing complex
Child terms with annotated genes: exocyst (8); GARP complex (6); COG complex (9); TRAPP complex (14); HOPS complex (6); CORVET complex (4); Dsl1/NZR complex (3)
